Organism: Rattus norvegicus
Source: miEAA, TransmiR Transcription factors precursor

microRNAs (3):
- rno-mir-124-1
- rno-mir-124-2
- rno-mir-124-3

microRNA set: Ctnnb1
